Organism: Candida albicans SC5314
Source: Candida Genome Database phenotype annotations

Genes whose perturbation gives this phenotype (1):
- SPO11 (Spo11p): null, homozygous diploid, classical genetics, during the parasexual cycle PMID:18462019

Phenotype: mitotic recombination: absent
Measures of the rate of recombination or total recombination observed during the mitotic cell cycle.
